Organism: Homo sapiens
Source: Enrichr library DepMap WG CRISPR Screens Broad CellLines 2019
Set type: genes whose CRISPR knockout reduces the fitness of a cancer cell line
Resource: https://depmap.org/

Genes (375):
AAAS, ABCB10, ABI1, ABT1, ACOT12, ACTR3, ACTR5, ADAR, ADAT3, ADCY3, ADNP, AGO2, ALG6, ALG8, ANKRD17, ANKRD52, APC, ARF1, ARF6, ARHGAP23, ARHGEF7, ARID1A, ARMC5, ARMC6, ARPC2,
ASF1B, ATIC, ATP5MC1, B3GNT3, BOLA2, BRAT1, BRD8, BRIP1, BTAF1, BTBD9, BTF3, C17orf58, C1orf74, CACNB1, CAMLG, CAND1, CARM1, CBLN1, CCDC12, CCDC137, CCDC144A, CCNC, CCP110, CDK12, CEP152,
CEP55, CEP97, CHCHD5, CHTOP, CKAP2L, CMIP, CNOT10, CNOT11, COIL, COP1, COQ7, CORO6, COX11, CRAMP1, CREBBP, CS, CSDE1, CSH2, CTDNEP1, CWC25, CYB5R4, CYFIP1, CYP4F2, DCPS, DDN,
DDRGK1, DDX39B, DERL2, DET1, DHX29, DIAPH3, DNAAF5, DNAJA1, DOLPP1, DPH1, DPH2, DPH5, DPY30, DROSHA, EAF1, EEF1E1, EIF3J, EIF3K, EIF4E2, ELAVL1, ELP4, EP300, ERBB2, ESPN, EXT1,
EXT2, FAM219A, FBN3, FBXO11, FBXO28, FDX2, FIS1, FITM1, FITM2, FLII, FOXA2, FOXL2, FRG1, GAS2L2, GATAD2A, GEMIN2, GFPT1, GGT1, GNPNAT1, GOLGA6L10, GOLGA6L6, GON4L, GPAT2, GPHRA, GPI,
GPR179, GRK2, GRK5, GTF2F1, GTF2H2, H2AC14, H2AC18, H3C11, HAP1, HEXIM1, HNRNPA0, HNRNPA2B1, HSD11B1L, HSP90AB1, HSPA13, ILK, INO80B, INO80C, INTS12, ITGAV, ITGB5, JKAMP, KCTD10, KCTD5, KIF18B,
KIF20A, KIF20B, KIF22, KIF2C, KLF16, KLF5, KMT2D, KNTC1, KPNA6, KRAS, KRT17, KRTAP10-9, KRTAP19-3, KXD1, LAMTOR1, LARP1, LCMT1, LEMD2, LIMS1, LIN52, LIN54, LINC02875, LRRC3C, MAD2L1BP, MAEA,
MARK2, MCPH1, MCRS1, MED16, MED24, MED25, MED31, METTL23, MGAT1, MGAT2, MIEN1, MINDY2, MLX, MON2, MRPL22, MRPL51, MSL1, MT2A, MYO18A, MYO9B, NACA2, NAGLU, NDUFB3, NDUFB7, NF2,
NFATC2IP, NIPBL, NPIPA5, NPIPB5, NPIPB6, NSMCE4A, NSRP1, NUP58, OGFR, OPA1, OR4N2, OR7G2, OSBP, OST4, PABIR1, PAGR1, PAICS, PALB2, PARN, PAXIP1, PDCD6IP, PDE12, PDK2, PEX1, PEX6,
PFDN4, PIGH, PIK3CA, PIP5K1A, PMM2, POC1A, POLQ, POLR1G, POTEI, PPIAL4D, PPME1, PPP2R2A, PROCA1, PRPF39, PSME2, PSPC1, PTAR1, PTMA, PTPN1, PTTG1, QRICH1, RAB10, RAB18, RAB35, RAC3,
RAD50, RALGAPB, RBM15, RBM23, RBM33, RBM4, RBSN, RBX1, REXO2, RFC1, RFFL, RIMBP3B, RMI2, RMND5A, RNASEH2A, RPIA, RPUSD2, RRAGA, RRAGC, RSAD1, RTKN, SAFB, SAP130, SCAF4, SCNM1,
SDF2L1, SEPHS1, SERF2, SGPL1, SGPP1, SHLD1, SLBP, SLC2A1, SLC35B2, SLC35G6, SLC39A10, SLC3A2, SLC4A5, SLC7A1, SLX1A, SMARCA4, SMARCC1, SMARCD1, SNRPA, SNRPB2, SOX7, SP2, SPTSSA, SREBF1, SSB,
STAMBP, STN1, STUB1, SUCO, SUDS3, SUPT20H, SUPT3H, SUPT7L, SYT15, SYVN1, TADA1, TADA2B, TAF12, TAF13, TAF3, TAF5L, TAF6L, TAPT1, TBC1D20, TBP, TDP2, TEFM, TFAP4, THUMPD1, TIAL1,
TIPRL, TLCD1, TLK2, TM2D1, TM2D2, TMCO6, TMED10, TMEM165, TMEM97, TOX4, TP53I3, TP63, TRAPPC13, TRIP13, TRMT6, TRMT61A, TRNAU1AP, TUBD1, TVP23C, UBE2C, UBE2Z, UCHL5, UFSP2, UPF3A, USP17L12,
USP17L5, UTP6, UXS1, VCPIP1, VCPKMT, VPS16, VPS39, VPS4A, WBP1L, WDR54, WDR83, WDTC1, WHAMM, WRAP53, XYLT2, YPEL1, YPEL3, YTHDF2, ZC3H11A, ZNF133, ZNF506, ZNF511, ZNF622, ZNF629, ZNF714

Gene set: DAN-G
